apoptotic DNA fragmentation
Macaca mulatta, Gene Ontology annotations

The cleavage of DNA during apoptosis, which usually occurs in two stages: cleavage into fragments of about 50 kbp followed by cleavage between nucleosomes to yield 200 bp fragments.

Identifier: GO:0006309
Synonyms: DNA catabolic process during apoptosis; DNA catabolism during apoptosis; DNA fragmentation involved in apoptotic nuclear change; endonucleolytic DNA catabolic process involved in apoptosis
Parent terms: is a DNA catabolic process; part of apoptotic nuclear changes
Aspect: biological process
Evidence codes: IBA biological aspect of ancestor; IEA electronic annotation

Genes annotated directly (5):
- DICER1 (dicer 1, ribonuclease III): involved in, IBA
- FOXL2 (forkhead box L2): involved in, IEA
- EXOG (exo/endonuclease G): involved in, IBA
- DFFA (DNA fragmentation factor subunit alpha): involved in, IEA
- VPS54 (VPS54 subunit of GARP complex): involved in, IEA

Genes annotated directly: involved in, IBA; IEA (4):
DFFB, DNASE1L3, DNASE2, DNASE2B
